Organism: Homo sapiens
Source: miEAA, miRPathDB GO Biological process mature

microRNAs (11):
hsa-miR-125b-1-3p hsa-miR-135a-5p hsa-miR-135b-5p hsa-miR-146a-5p hsa-miR-199a-5p hsa-miR-200c-3p hsa-miR-22-3p hsa-miR-29b-1-5p hsa-miR-300 hsa-miR-451a hsa-miR-574-3p

microRNA set: biomineral tissue development
